Disease: hypomyelinating leukodystrophy 22
Species: Danio rerio
Database: Alliance of Genome Resources disease annotations
Description: A hypomyelinating leukodystrophy characterized by global developmental delay with mildly impaired intellectual development, motor impairment with limited or no ability to walk, and dysarthria that has material basis in heterozygous mutation in the CLDN11 gene on chromosome 3q26.
Identifier: DOID:0070402
Synonyms: HLD22
Parent terms: is a autosomal dominant disease; is a hypomyelinating leukodystrophy
Evidence codes: IEA electronic annotation

Associated genes (2):
- cldn11a (claudin 11a): implicated via orthology, IEA based on CLDN11 (Hsa)
- cldn11b (claudin 11b): implicated via orthology, IEA based on CLDN11 (Hsa)
